Relations of Homo sapiens EDF1 in curated interaction databases, through Pathway Commons

EDF1 interacts with ATF1 (IntAct/HPRD) [PMID 8164657, 10567391]; ATF2 (HPRD) [PMID 10567391]; ATG16L1 (BioGRID) [PMID 30196744]; BCAR1 (IntAct) [PMID 28007913]; BICD2 (BioGRID) [PMID 28718761]; BRD4 (BioGRID) [PMID 32416067, 35987950]; CALM1 (HPRD) [PMID 10816571]; CALM2 (HPRD) [PMID 10816571]; CALM3 (HPRD) [PMID 10816571]; CD274 (BioGRID) [PMID 32941674]; CDC42 (BioGRID) [PMID 31478661]; CEBPA (BioGRID) [PMID 16880509]; CFTR (IntAct) [PMID 35156780, 36012204]; CHMP4C (BioGRID) [PMID 31586073]; CREB1 (HPRD) [PMID 10567391]; DCTN1 (BioGRID) [PMID 34079125]; DDX52 (IntAct/BioGRID) [PMID 30021884]; DHX29 (BioGRID) [PMID 26344197]; DNAJB1 (BioGRID) [PMID 26344197]; DPPA4 (BioGRID) [PMID 26687479]; DUSP14 (BioGRID) [PMID 33961781]; EFTUD2 (BioGRID) [PMID 28515276]; EGFR (IntAct/BioGRID) [PMID 35384245]; ESR1 (IntAct/BioGRID) [PMID 21217774, 31527615]; EWSR1 (BioGRID) [PMID 24999758].
EDF1 interacts with FBL (BioGRID) [PMID 34079125]; FGFR4 (IntAct/BioGRID) [PMID 35384245]; FOS (IntAct) [PMID 8164657, 10567391]; G3BP2 (BioGRID) [PMID 35271311]; GATA4 (BioGRID) [PMID 35182466]; GTF3C1 (IntAct/BioGRID) [PMID 30021884]; H2BC10 (BioGRID) [PMID 34079125]; H2BC4 (BioGRID) [PMID 34079125]; H2BC6 (BioGRID) [PMID 34079125]; H2BC7 (BioGRID) [PMID 34079125]; H2BC8 (BioGRID) [PMID 34079125]; H3C1 (IntAct/BioGRID) [PMID 25281560, 29568061]; H3C10 (IntAct/BioGRID) [PMID 25281560, 29568061]; H3C11 (IntAct/BioGRID) [PMID 25281560, 29568061]; H3C12 (IntAct/BioGRID) [PMID 25281560, 29568061]; H3C2 (IntAct/BioGRID) [PMID 25281560, 29568061]; H3C3 (IntAct/BioGRID) [PMID 25281560, 29568061]; H3C4 (IntAct/BioGRID) [PMID 25281560, 29568061]; H3C6 (IntAct/BioGRID) [PMID 25281560, 29568061]; H3C7 (IntAct/BioGRID) [PMID 25281560, 29568061]; H3C8 (IntAct/BioGRID) [PMID 25281560, 29568061]; HEXIM1 (BioGRID) [PMID 29845934]; HNRNPF (BioGRID) [PMID 26344197]; HSPA1A (BioGRID) [PMID 32687490]; HSPA1B (BioGRID) [PMID 32687490].
EDF1 interacts with HSPA7 (BioGRID) [PMID 32687490]; HSPA8 (BioGRID) [PMID 32687490]; HTT (IntAct) [PMID 32814053]; IDH3G (BioGRID) [PMID 22939629]; IMPDH1 (BioGRID) [PMID 26344197]; JUN (IntAct/BioGRID) [PMID 8164657, 10567391, 16880509]; LMNA (IntAct/BioGRID) [PMID 29568061]; LRP6 (BioGRID) [PMID 35271311]; MAB21L2 (IntAct/BioGRID) [PMID 30833792]; MAPK3 (BioGRID) [PMID 33961781]; MAPK6 (IntAct/BioGRID) [PMID 21900206]; MAPRE1 (BioGRID) [PMID 35271311]; MAPT (IntAct/BioGRID) [PMID 26269332, 35063084]; MEOX2 (IntAct/BioGRID) [PMID 25416956]; MOV10 (BioGRID) [PMID 22658674]; NAA40 (BioGRID) [PMID 33916271]; NANOG (BioGRID) [PMID 26687479]; NR1H3 (IntAct/BioGRID/HPRD) [PMID 12040021]; NR5A1 (IntAct/BioGRID/HPRD) [PMID 8164657, 10567391]; NR5A2 (IntAct/BioGRID/HPRD) [PMID 12040021]; NRL (BioGRID) [PMID 16880509]; OTUB1 (IntAct) [PMID 26752685]; PPARG (IntAct/BioGRID/HPRD) [PMID 12040021]; PRKCA (HPRD) [PMID 10816571]; PRKN (BioGRID) [PMID 32929329].
EDF1 interacts with PSPC1 (BioGRID) [PMID 35271311]; RAF1 (BioGRID) [PMID 36244648]; RBM8A (BioGRID) [PMID 35271311]; RC3H1 (BioGRID) [PMID 26170170]; RNASEH2A (BioGRID) [PMID 26344197]; RPL31 (BioGRID) [PMID 34079125]; RPL5 (BioGRID) [PMID 35271311]; RPS16 (BioGRID) [PMID 35271311]; RPS24 (BioGRID) [PMID 34079125]; RXRA (IntAct/BioGRID/HPRD) [PMID 12040021]; SBSN (BioGRID) [PMID 33961781]; SMARCB1 (IntAct) [PMID 30108113]; SOX4 (BioGRID) [PMID 25969425]; SRP19 (BioGRID) [PMID 35271311]; STAU1 (BioGRID) [PMID 36232890]; TAF1 (HPRD) [PMID 12040021]; TBK1 (BioGRID) [PMID 37506885]; TBP (IntAct/BioGRID/HPRD) [PMID 8164657, 10567391, 10816571, 12040021]; TJP2 (BioGRID) [PMID 34079125]; TOP3B (BioGRID) [PMID 34709727]; TRIM25 (BioGRID) [PMID 29117863]; TRIM67 (BioGRID) [PMID 36215168]; TUBB (BioGRID) [PMID 34079125]; UBE2I (BioGRID) [PMID 17709345]; VIRMA (BioGRID) [PMID 29507755].
EDF1 interacts with VSIG8 (BioGRID) [PMID 33961781]; WWP2 (BioGRID) [PMID 31048545]; ZC3H7B (BioGRID) [PMID 35831314]; ZNF157 (IntAct/BioGRID) [PMID 30021884]; ZRANB1 (BioGRID) [PMID 35944360].